METHYL METHANESULFONATE
Homo sapiens, DSigDB

Evidence: text mining of abstracts

Genes named with it (15):
- MMS: PMID 23185339, 23144716, 20851134, 22853637, 22009068, 21113705
- ATR (ATR checkpoint kinase): PMID 23184665, 23810556, 24700328, 20410660, 23149695, 23178807
- PARP2 (poly(ADP-ribose) polymerase 2): PMID 22246237, 23750002, 20096707, 20096707, 23117069, 23871146
- TP53 (tumor protein p53): PMID 24211855, 21855649, 23744356, 23117069, 23258843, 20655369
- TAF8 (TATA-box binding protein associated factor 8): PMID 23144716, 24517090, 21614131, 24777061, 23145148, 23871146
- APEX1 (apurinic/apyrimidinic endodeoxyribonuclease 1): PMID 23110144, 23109358, 22455312, 22009068, 22818187, 20504914
- RAD52 (RAD52 DNA repair protein): PMID 19799994, 24340529, 21971174, 21103343, 22025679, 23178807
- AURKB (aurora kinase B): PMID 19880757, 24461736, 20410660, 22564307, 21135129
- ATM (ATM serine/threonine kinase): PMID 23810556, 23378069, 23378069, 20573551, 20410660, 20410660
- KALRN (kalirin RhoGEF kinase): PMID 23460207, 21245390, 21103343, 23798704, 22025679, 20008080
- PGP (phosphoglycolate phosphatase): PMID 22606354, 21890819, 23083206, 21135129, 19884341
- CHRDL1 (chordin like 1): PMID 23915392, 21855649, 22985806, 20452459, 19701884, 22842122
- HFM1 (helicase for meiosis 1): PMID 22536160, 24612328, 24174542, 24700328, 20674516, 20447876
- CHEK2 (checkpoint kinase 2): PMID 23810556, 22606354, 23959798, 21890819, 20573551, 23178807
- CHEK1 (checkpoint kinase 1): PMID 23810556, 21945441, 21971174, 23149695, 22326574
